microRNA set: histone H3-K27 demethylation
Species: Homo sapiens
Database: miEAA, miRPathDB GO Biological process mature

microRNAs (2):
- hsa-miR-3175
- hsa-miR-6509-5p
